Organism: Homo sapiens
Source: Rat Genome Database disease ontology annotations
Evidence codes: IAGP association of genotype and phenotype

Genes annotated directly (1):
- ZNF423 (zinc finger protein 423): IAGP from ClinVar; IAGP from OMIM; IAGP from ClinVar PMID:17576681; 5 more

Disease: nephronophthisis 14
A nephronophthisis that has material basis in homozygous mutation in the ZNF423 gene on chromosome 16q12.1.
Identifier: DOID:0111122
Synonyms: NPHP14
Parent terms: is a Joubert syndrome; is a nephronophthisis
